# optic stalk

Organism: Danio rerio
Source: FishEnrichr library Anatomy GeneRIF
Set type: genes linked to the term through PubMed papers that mention both

Genes (11):
- cdon (cell adhesion associated, oncogene regulated)
- zic2a (zic family member 2 (odd-paired homolog, Drosophila), a)
- lama1 (laminin subunit alpha 1)
- sox4a (SRY-box transcription factor 4a)
- six3a (SIX homeobox 3a)
- nrarpb (NOTCH regulated ankyrin repeat protein b)
- ptch2 (patched 2)
- nrarpa (NOTCH regulated ankyrin repeat protein a)
- arhgap18 (Rho GTPase activating protein 18)
- ihha (Indian hedgehog signaling molecule a)
- ihhb (Indian hedgehog signaling molecule b)
